flavin adenine dinucleotide binding
Schizosaccharomyces pombe, Gene Ontology annotations

Binding to FAD, flavin-adenine dinucleotide, the coenzyme or the prosthetic group of various flavoprotein oxidoreductase enzymes, in either the oxidized form, FAD, or the reduced form, FADH2.

Identifier: GO:0050660
Synonyms: FAD or FADH2 binding; flavine-adenine dinucleotide binding
Parent terms: is a nucleotide binding; is a anion binding
Child terms with annotated genes: FAD binding (14)
Aspect: molecular function
Evidence codes: IBA biological aspect of ancestor; IDA direct assay; IEA electronic annotation; ISM sequence model; TAS traceable author statement

Genes annotated directly (5):
- fap1 (L-pipecolate oxidase): enables, IDA PMID:16233628; IEA
- fap2 (L-saccharopine oxidase): enables, IDA PMID:16233628; IEA
- tah18 (NADPH-dependent diflavin oxidoreductase Tah18): enables, IBA; IEA
- sib2 (ornithine N5 monooxygenase): enables, TAS PMID:15689108
- ccr1 (NADPH--hemoprotein reductase): enables, IBA; IEA

Genes annotated directly: enables, IEA; IBA (4):
dld1, etf1, ilv1, pgr1

Genes annotated directly: enables, IEA (12):
- alo1 (D-arabinono-1,4-lactone oxidase)
- erg1 (squalene monooxygenase Erg1)
- glt1 (glutamate synthase Glt1)
- ips1 (GIDA family tRNA uridine 5-carboxymethylaminomethyl modification enzyme)
- coq6 (monooxygenase Coq6)
- dus3 (tRNA dihydrouridine synthase Dus3)
- dld2 (D-lactate dehydrogenase)
- fmo1 (flavin dependent monooxygenase)
- dus4 (tRNA dihydrouridine synthase Dus4)
- dus1 (tRNA dihydrouridine synthase Dus1)
- sdh1 (succinate dehydrogenase Sdh1)
- dus2 (tRNA dihydrouridine synthase Dus2)

Genes annotated directly: enables, IBA (5):
erv2, met10, SPOM_SPAC1783.01, erv1, SPOM_SPBC12C2.03C

Genes annotated directly: enables, ISM (4):
- cbr1 (cytochrome b5 reductase)
- SPOM_SPAC5H10.05C (FAD binding oxidoreductase)
- frp1 (Fe(3+)-chelate reductase Frp1)
- frp2 (ferric-chelate reductase Frp2)

Further genes annotated to more specific terms (10):
hem14, put1, dao1, hmt2, arh1, ero12, ero11, met9, met11, yhb1
